Organism: Homo sapiens
Source: Enrichr library GO Biological Process 2026
Set type: genes annotated to a Gene Ontology biological process
Resource: http://www.geneontology.org/

Genes (115):
PTK7 PLXNC1 PLXND1 MAGI2 RETREG3 ARF6 CAPRIN1 CDKL3 TIAM1 S100A9 ARSB GRIP1 SERPINI1 ARHGAP35 LRRC7 DVL3 TOX FBXW8 CDKL5 SCN1B DDR1 ALKAL1 ZNF804A ROBO1 NTRK2
ATP1B2 LYN OBSL1 SLITRK1 ABL2 STMN2 PLXNB1 CAMK1 FBXO38 MAP6 TWF2 MDK PTK6 CUL7 SLIT2 CARMIL1 SCARB2 NEDD9 SKIL PLA2G3 CBFA2T2 FZD4 DAB2IP BDNF PTK2B
FUT9 NDRG4 CAPRIN2 METRN PROM2 RIT2 DVL1 MAP3K13 DVL2 P3H1 FES RAP1A RYK CAMK2B DLG4 MARK2 RAPGEF2 PRKD1 ITGA6 TIAM2 NRDC TWF1 KIDINS220 DMD NPTN
LTK SCARF1 PRKCI PLXNB3 DDR2 RET BCL11A SS18L1 APBB1 AVIL CHODL CUX1 SETX INS ROBO2 NTRK3 RAPGEF1 ALKAL2 STYXL1 DPYSL3 SNX3 CX3CL1 CAMK1D RELN NDNF
PLK5 PTN CUX2 AMIGO1 EPHA3 CARMIL2 FZD1 PLPPR5 TENM3 EP300 PLXNB2 GPC2 WNT5A APOE NTRK1

Gene list: Positive Regulation of Cell Projection Organization (GO:0031346)
